Gene set: Increased Circulating Glycerol Level MP:0003443
Species: Mus musculus
Database: Enrichr library MGI Mammalian Phenotype Level 4 2024
Set type: genes associated with a phenotype
Resource: http://www.informatics.jax.org/

Genes (24):
Fabp2, Bscl2, Trappc9, Aspm, Zmym4, Clpp, Pde3b, Rpn2, Vamp7, Dgki, Ecscr, Aqp9, Lgals7, Dusp3, Akr1b10, Trmt10a, Ift25, G0s2, Glg1, Gk, Camsap3, Actr6, C1qtnf2, Cav1
